Organism: Danio rerio
Source: Gene Ontology annotations
Aspect: biological process
Evidence codes: IMP mutant phenotype

Genes annotated directly (1):
- nos1 (nitric oxide synthase 1 (neuronal)): acts upstream of or within, IMP PMID:21159953

GO term: collateral sprouting
The process in which outgrowths develop from the shafts of existing axons.
Identifier: GO:0048668
Parent terms: is a developmental cell growth; is a developmental growth involved in morphogenesis; part of axonogenesis
